# collagen trimer

Organism: Mus musculus
Source: Gene Ontology annotations
Aspect: cellular component
Evidence codes: IDA direct assay; IEA electronic annotation; IMP mutant phenotype

A protein complex consisting of three collagen chains assembled into a left-handed triple helix. These trimers typically assemble into higher order structures.

Genes annotated directly (11):
- Col11a1 (collagen, type XI, alpha 1): part of, IDA PMID:17683922; IEA
- Col2a1 (collagen, type II, alpha 1): part of, IDA PMID:17683922; IDA (part of epiphyseal plate) PMID:20812917
- Col11a2 (collagen, type XI, alpha 2): part of, IDA PMID:17683922
- Col3a1 (collagen, type III, alpha 1): part of, IDA PMID:17662583; IDA (part of skin) PMID:8686743
- Col6a3 (collagen, type VI, alpha 3): part of, IDA PMID:24563484
- Col10a1 (collagen, type X, alpha 1): part of, IDA (part of femur) PMID:20812917; IDA (part of epiphyseal plate hypertrophic zone) PMID:20812917
- Col1a1 (collagen, type I, alpha 1): part of, IDA PMID:10608859; IMP (part of aorta) PMID:14630726; IDA PMID:15383546; IDA PMID:17662583; 2 more
- Lox (lysyl oxidase): part of, IDA PMID:7901452
- Col1a2 (collagen, type I, alpha 2): part of, IDA PMID:10608859; IDA PMID:17662583; IDA (part of skin) PMID:8686743
- Col5a2 (collagen, type V, alpha 2): part of, IDA PMID:7704020
- Col5a1 (collagen, type V, alpha 1): part of, IDA PMID:15383546; IMP PMID:16492673; IDA PMID:17683922

Genes annotated directly: part of, IEA (6):
Col4a4 Col4a1 Col4a5 Col4a2 Col4a6 Col4a3

Further genes annotated to more specific terms (30):
- Col26a1 (collagen, type XXVI, alpha 1)
- Col12a1 (collagen, type XII, alpha 1)
- Col9a1 (collagen, type IX, alpha 1)
- Col6a1 (collagen, type VI, alpha 1)
- Col16a1 (collagen, type XVI, alpha 1)
- Col5a3 (collagen, type V, alpha 3)
- Col7a1 (collagen, type VII, alpha 1)
- Col20a1 (collagen, type XX, alpha 1)
- Col8a1 (collagen, type VIII, alpha 1)
- Col13a1 (collagen, type XIII, alpha 1)
- Col24a1 (collagen, type XXIV, alpha 1)
- Col23a1 (collagen, type XXIII, alpha 1)
- Lum (lumican)
- Col19a1 (collagen, type XIX, alpha 1)
- Dcn (decorin)
- Col17a1 (collagen, type XVII, alpha 1)
- Col25a1 (collagen, type XXV, alpha 1)
- Col6a6 (collagen, type VI, alpha 6)
- Col8a2 (collagen, type VIII, alpha 2)
- Col9a3 (collagen, type IX, alpha 3)
- Col15a1 (collagen, type XV, alpha 1)
- Col6a2 (collagen, type VI, alpha 2)
- Col18a1 (collagen, type XVIII, alpha 1)
- Col6a4 (collagen, type VI, alpha 4)
- Col14a1 (collagen, type XIV, alpha 1)
- Col27a1 (collagen, type XXVII, alpha 1)
- Col22a1 (collagen, type XXII, alpha 1)
- Col28a1 (collagen, type XXVIII, alpha 1)
- Col9a2 (collagen, type IX, alpha 2)
- Col6a5 (collagen, type VI, alpha 5)

Identifier: GO:0005581
Parent terms: is a protein-containing complex
Child terms with annotated genes: fibrillar collagen trimer (12); FACIT collagen trimer (8); transmembrane collagen trimer (4); network-forming collagen trimer (9); multiplexin collagen trimer (2); von-Willerbrand-factor-A-domain-rich collagen trimer (9); collagen type XIX trimer (1); collagen type XXVI trimer (1)
